SOX18 (Homo sapiens): relations recorded in curated interaction databases

SOX18 interacts with AURKA (BioGRID) [PMID 28218735]; GKAP1 (IntAct/BioGRID) [PMID 21988832]; HMGB1 (HPRD) [PMID 11748221]; MECP2 (IntAct/BioGRID) [PMID 21988832]; MEF2C (BIND/BioGRID/HPRD) [PMID 11554755]; RICTOR (BioGRID) [PMID 35973513].